Organism: Homo sapiens
Source: ChEA3 tissue library, innate immunity
Content: genes co-expressed with the factor in samples of this tissue

Co-expressed genes (300):
ZKSCAN8P2, HOXC13, KRT18P17, NPIPB7, UCP1, COX11P1, RPL23AP80, TPRX2, SOST, IL31, IRS4, KRT8P11, RP11-358N4.6, OIT3, MYH1, TRIM64, MAGEA6, SSXP10, POU1F1, MYH2, TEKT1, ANKRD26P1, OLFM5P, HSFY3P, PCDH19,
PLA2G12B, GHC-602D8.2, AC017104.4, RPSAP44, WASHC2A, DNAJA1P6, SLC25A52, EVPLL, CTB-134H23.2, WASHC2C, GET4, RP11-313I2.7, GRIN2C, GAST, TNFRSF10D, CEP162, ERAS, AP000648.6, PYY, GPRC5C, RP11-69M1.4, SNAPC1, OVOL3, FNDC7, LGR5,
OR5AU1, WNT11, ESX1, NAALAD2, MYH4, AC010731.4, AMPD1, AQP10, ATF4P3, OR6E1P, TRIM64EP, SRD5A2, CYP2U1, RP11-11A9.1, RP11-50D9.4, TRIM75, HSPH1, METTL21C, MRPS31P2, VN1R13P, IMPG1, HMGB1P20, MORF4L1P4, TUFT1, CDY18P,
CFAP20, BAAT, RNASEH1P1, NPY1R, DADB-110M10.7, XXBAC-BPG32J3.19, HAO2, TTC41P, RP11-407N17.2, HNRNPCP1, ALX1, TBCAP3, SEPTIN14P12, SOCS5P3, AC226150.3, RNFT1P3, RPS15AP36, ALKAL1, PWWP3B, TPTE2, LIN52, SLC25A20P1, OR2E1P, NPAS4, SNX16,
PIWIL2, ODF4, PCF11, HSD11B2, ANKRD31, CTD-2666L21.1, WIF1, IQCJ-SCHIP1, ELOVL4, TRIM55, CLDN2, DNAJA1, VDAC2P4, KRT18P21, OPALIN, HSPA4, RP11-131O15.2, CAMSAP3, HSPA6, YTHDF3, ADAMTS20, YTHDF1, SNIP1, CFAP210, RP11-326L17.1,
GOLGA6A, FOXJ1, CCDC144NL, TMPRSS9, TLX2, BEST2, PTP4A2P1, CEP85L, HSP90AB2P, BTN1A1, RRAGC, NPIPB6, RP4-791K14.2, PPM1D, SOX3, NUTM2F, KLHL15, CREBRF, AP001331.1, LATS2, ATF4P4, RP11-35N6.6, AFF4, FGF18, AC011530.4,
BSPH1, ZNF721, AC006486.9, ARSH, RP11-241I20.4, AC018804.6, SPDYA, FGF2, GJC2, MAP3K19, RRN3, VSX2, KRT19P3, PLK5, RMND5A, TGM4, STAG1, RP11-104H15.12, CUL3, ZBTB11, IKZF5, MRPS15P1, MEX3C, VXN, RP11-849F2.7,
ARL5AP3, C2orf66, S100A14, VN1R90P, SUPV3L1, CFAP53, THAP1, PAPOLB, PKD1L3, DLX2, UBQLNL, EDA2R, ENTPD3, RP11-2C24.5, TINCR, C20orf202, NPPC, TAF7L, RP11-3L10.2, ZC3H18, PUM1, NR2E1, ZBTB2, LMTK2, PDZD2,
RSRC2, SPPL3, RAI2, PASD1, SIRT4, JPH1, GDF9, TIGD3, GLYR1, RP11-730A19.7, PLD6, GAGE10, CTD-2278I10.6, GUCY2C, OR7E122P, POLR2A, GOLGA6B, NPIPB9, KCTD8, NOAZFP, OOSP1, LNP1, RP11-358N4.5, RP11-857B24.2, GRTP1,
ATOH7, MAGEB17, RP11-552E4.3, CDKL4, SPACA4, AP000445.2, TUBB8, USP30, HNRNPM, RAB21, SDE2, DNAI2, GSX2, TAF3, CTRB2, KCTD4, NXT2, NOP56P3, RP11-472G23.3, ZNF322, GIPC2, RPL5P24, IL25, EFNA2, ZKSCAN8P1,
LARP4, PCDHAC1, GAL3ST1, METAP2, SCML2, IL17B, BTLA, DAMA-236L13.19, PLK2, PSPC1, HELQ, OVGP1, CRY1, TSPYL2, HSP90AA1, RPE65, CCNG2P1, CEP95, TOGARAM1, RRP15, SCAND3, USP44, RP13-33H18.1, RIOK3, FOXD4,
CNTF, RP11-14I17.1, PP2D1, DNAH10, KRTAP5-1, SAGE4P, MRPL18, AC073052.1, ZNF887P, BPTF, GPR32P1, SIRT1, FABP12, NLRP9, MYH8, FGF21, OR52B6, GABRR2, RP11-564C4.4, NTF6A, ITIH3, UBR1, NAA16, ATP6V1C1, CRTAC1

Transcription factor: BHLHA15 (basic helix-loop-helix family member a15)
